Signature: Lymphoma_Lecane05_131genes
Species: Homo sapiens
Database: GeneSigDB
Description: Table 2. Transcriptional responses of Ramos cells cotreated with MGd and zinc
Tissue: Lymphoma
Study organism: Human
Platform: affy_U133Plus2
Source paper: PMID 16357179, Table21

Genes (125):
MT1X, PRKDC, PDCD4, SLC38A2, CYB5R1, MDM2, PMAIP1, E2F1, IRF2BP2, FADD, RELB, SLC3A2, SLC16A1, AGL, GLS, VEGFA, ALDH6A1, FASN, HMOX1, PIAS1, EGLN1, PRKD2, TNFRSF10B, ID2, PFKFB3,
CCNJ, CDC27, PTRH2, NADK, SLC39A9, SLC16A6, HSPD1, CDCA2, PDCD11, HSPB1, MOB1A, TNIP2, DDIT4, CBFB, PRKCD, HSPA4, CDK19, ALDH5A1, DEDD2, JUND, PRKACB, ELP1, HRK, CANX, FAIM,
HILPDA, HSPH1, BIRC5, SESN2, E2F3, ATR, TNFAIP8, MT2A, GCLM, CDKN1B, P4HB, MT1H, PGK1, FOXO3, HSPA4L, GPT2, MT1F, SMARCA5, ATM, NR1D2, MYD88, TNFRSF17, DHCR7, BNIP3L, MT1E,
ENO1, BACH1, DNAJB4, CDC25C, SMARCA4, CASP3, VHL, PFKFB4, CDC5L, SLC30A1, DNAJC3, CDK2, TNFRSF1A, HSPA1B, SLC7A11, NF1, MT1G, SLC39A10, HIPK1, HSP90AB1, DNAJB6, SELENOW, PHTF2, TFRC, TRIB3,
GSR, SLC43A1, DNAJB1, BNIP3, HBP1, IKBKE, HLTF, NISCH, DDIT3, ATF3, TNFSF8, CDC16, TAGAP, BAG3, SLC7A1, DFFB, DAPK3, PDCD5, CTH, RB1, SLC39A14, FAM162A, TXNRD1, SLC1A4, CUL3
